# potassium ion transport

Organism: Homo sapiens
Source: Harmonizome dataset GO Biological Process Annotations 2023
Set type: biological process
Association: gene-biological process associations from curated gene annotations
Measurement: association by literature curation

The directed movement of potassium ions (K+) into, out of or within a cell, or between cells, by means of some agent such as a transporter or pore. (Gene Ontology, GO_0006813)

Genes (123):
- KCNJ2 (potassium inwardly rectifying channel subfamily J member 2)
- KCNS2 (potassium voltage-gated channel modifier subfamily S member 2)
- KCNJ8 (potassium inwardly rectifying channel subfamily J member 8)
- KCNJ15 (potassium inwardly rectifying channel subfamily J member 15)
- SLC12A6 (solute carrier family 12 member 6)
- CCDC51 (coiled-coil domain containing 51)
- KCNK5 (potassium two pore domain channel subfamily K member 5)
- KCNH6 (potassium voltage-gated channel subfamily H member 6)
- HCN1 (hyperpolarization activated cyclic nucleotide gated potassium channel 1)
- KCND1 (potassium voltage-gated channel subfamily D member 1)
- KCNQ3 (potassium voltage-gated channel subfamily Q member 3)
- AQP1 (aquaporin 1 (Colton blood group))
- KCNK17 (potassium two pore domain channel subfamily K member 17)
- KCNQ1 (potassium voltage-gated channel subfamily Q member 1)
- KCNMB3 (potassium calcium-activated channel subfamily M regulatory beta subunit 3)
- KCNC2 (potassium voltage-gated channel subfamily C member 2)
- HPN (hepsin)
- KCNV1 (potassium voltage-gated channel modifier subfamily V member 1)
- KCNH3 (potassium voltage-gated channel subfamily H member 3)
- KCNJ11 (potassium inwardly rectifying channel subfamily J member 11)
- KCNK7 (potassium two pore domain channel subfamily K member 7)
- NALCN (sodium leak channel, non-selective)
- KCNN4 (potassium calcium-activated channel subfamily N member 4)
- KCNJ13 (potassium inwardly rectifying channel subfamily J member 13)
- KCNF1 (potassium voltage-gated channel modifier subfamily F member 1)
- KCNMB1 (potassium calcium-activated channel subfamily M regulatory beta subunit 1)
- SLC1A3 (solute carrier family 1 member 3)
- ABCB8 (ATP binding cassette subfamily B member 8)
- KCNG2 (potassium voltage-gated channel modifier subfamily G member 2)
- KCNE2 (potassium voltage-gated channel subfamily E regulatory subunit 2)
- KCNH5 (potassium voltage-gated channel subfamily H member 5)
- KCNQ4 (potassium voltage-gated channel subfamily Q member 4)
- KCNK1 (potassium two pore domain channel subfamily K member 1)
- ATP1A4 (ATPase Na+/K+ transporting subunit alpha 4)
- KCNMA1 (potassium calcium-activated channel subfamily M alpha 1)
- KCNN3 (potassium calcium-activated channel subfamily N member 3)
- KCNK9 (potassium two pore domain channel subfamily K member 9)
- KCNJ6 (potassium inwardly rectifying channel subfamily J member 6)
- SLC12A4 (solute carrier family 12 member 4)
- SLC17A7 (solute carrier family 17 member 7)
- KCNQ2 (potassium voltage-gated channel subfamily Q member 2)
- KCNJ10 (potassium inwardly rectifying channel subfamily J member 10)
- KCNA5 (potassium voltage-gated channel subfamily A member 5)
- ATP1A2 (ATPase Na+/K+ transporting subunit alpha 2)
- KCNH2 (potassium voltage-gated channel subfamily H member 2)
- KCNK16 (potassium two pore domain channel subfamily K member 16)
- KCNA1 (potassium voltage-gated channel subfamily A member 1)
- SLC9C1 (solute carrier family 9 member C1)
- HCN2 (hyperpolarization activated cyclic nucleotide gated potassium and sodium channel 2)
- KCNK18 (potassium two pore domain channel subfamily K member 18)
- HCN3 (hyperpolarization activated cyclic nucleotide gated potassium channel 3)
- SLC24A1 (solute carrier family 24 member 1)
- TMEM175 (transmembrane protein 175)
- KCND3 (potassium voltage-gated channel subfamily D member 3)
- KCNA7 (potassium voltage-gated channel subfamily A member 7)
- KCNJ5 (potassium inwardly rectifying channel subfamily J member 5)
- KCNN2 (potassium calcium-activated channel subfamily N member 2)
- LRRC38 (leucine rich repeat containing 38)
- KCNC1 (potassium voltage-gated channel subfamily C member 1)
- SLC12A7 (solute carrier family 12 member 7)
- KCNB1 (potassium voltage-gated channel subfamily B member 1)
- KCNG3 (potassium voltage-gated channel modifier subfamily G member 3)
- KCNB2 (potassium voltage-gated channel subfamily B member 2)
- PKD2L1 (polycystin 2 like 1, transient receptor potential cation channel)
- KCNIP2 (potassium voltage-gated channel interacting protein 2)
- KCNA10 (potassium voltage-gated channel subfamily A member 10)
- SLC9A3 (solute carrier family 9 member A3)
- KCNQ5 (potassium voltage-gated channel subfamily Q member 5)
- KCNK15 (potassium two pore domain channel subfamily K member 15)
- SLC9C2 (solute carrier family 9 member C2 (putative))
- KCNK3 (potassium two pore domain channel subfamily K member 3)
- KCNH7 (potassium voltage-gated channel subfamily H member 7)
- KCND2 (potassium voltage-gated channel subfamily D member 2)
- SLC24A3 (solute carrier family 24 member 3)
- LRRC26 (leucine rich repeat containing 26)
- KCNK6 (potassium two pore domain channel subfamily K member 6)
- KCNK2 (potassium two pore domain channel subfamily K member 2)
- KCNH8 (potassium voltage-gated channel subfamily H member 8)
- SLC9A9 (solute carrier family 9 member A9)
- KCNG4 (potassium voltage-gated channel modifier subfamily G member 4)
- KCNN1 (potassium calcium-activated channel subfamily N member 1)
- KCNJ16 (potassium inwardly rectifying channel subfamily J member 16)
- KCNA4 (potassium voltage-gated channel subfamily A member 4)
- KCNH1 (potassium voltage-gated channel subfamily H member 1)
- KCNK12 (potassium two pore domain channel subfamily K member 12)
- KCNJ3 (potassium inwardly rectifying channel subfamily J member 3)
- KCNK10 (potassium two pore domain channel subfamily K member 10)
- CHP1 (calcineurin like EF-hand protein 1)
- KCNJ4 (potassium inwardly rectifying channel subfamily J member 4)
- KCNC3 (potassium voltage-gated channel subfamily C member 3)
- KCNJ12 (potassium inwardly rectifying channel subfamily J member 12)
- ABCC8 (ATP binding cassette subfamily C member 8)
- KCNA2 (potassium voltage-gated channel subfamily A member 2)
- KCNV2 (potassium voltage-gated channel modifier subfamily V member 2)
- KCNAB3 (potassium voltage-gated channel subfamily A regulatory beta subunit 3)
- SLC9A6 (solute carrier family 9 member A6)
- KCNG1 (potassium voltage-gated channel modifier subfamily G member 1)
- KCNA6 (potassium voltage-gated channel subfamily A member 6)
- SLC9A8 (solute carrier family 9 member A8)
- SLC24A2 (solute carrier family 24 member 2)
- KCNE1 (potassium voltage-gated channel subfamily E regulatory subunit 1)
- ABCC9 (ATP binding cassette subfamily C member 9)
- LRRC55 (leucine rich repeat containing 55)
- SLC24A4 (solute carrier family 24 member 4)
- KCNH4 (potassium voltage-gated channel subfamily H member 4)
- KCNS3 (potassium voltage-gated channel modifier subfamily S member 3)
- KCNK4 (potassium two pore domain channel subfamily K member 4)
- KCNA3 (potassium voltage-gated channel subfamily A member 3)
- KCNAB1 (potassium voltage-gated channel subfamily A regulatory beta subunit 1)
- SLC9A4 (solute carrier family 9 member A4)
- SLC9A2 (solute carrier family 9 member A2)
- PKD2 (polycystin 2, transient receptor potential cation channel)
- KCNMB2 (potassium calcium-activated channel subfamily M regulatory beta subunit 2)
- HCN4 (hyperpolarization activated cyclic nucleotide gated potassium channel 4)
- SLC9A1 (solute carrier family 9 member A1)
- ATP1B3 (ATPase Na+/K+ transporting subunit beta 3)
- LRRC52 (leucine rich repeat containing 52)
- KCNS1 (potassium voltage-gated channel modifier subfamily S member 1)
- SLC9A7 (solute carrier family 9 member A7)
- KCNC4 (potassium voltage-gated channel subfamily C member 4)
- SLC9A5 (solute carrier family 9 member A5)
- KCNK13 (potassium two pore domain channel subfamily K member 13)
- KCNMB4 (potassium calcium-activated channel subfamily M regulatory beta subunit 4)

Link: http://amigo.geneontology.org/amigo/term/GO_0006813
